Organism: Homo sapiens
Source: CellMarker 2.0
Tissue: Skin
Condition: Squamous Cell Carcinoma

Marker genes (2):
- CD163 (CD163 molecule): experiment (PMID 32579974)
- CD68 (CD68 molecule): experiment (PMID 32579974)

Cell type: Macrophage, Skin, Squamous Cell Carcinoma
Cell Ontology: CL:0000235
Papers: Multimodal Analysis of Composition and Spatial Architecture in Human Squamous Cell Carcinoma. Cell 2020 (PMID 32579974)
